Gene set: fatty acid β-oxidation (peroxisome)
Species: Homo sapiens
Database: Harmonizome dataset HumanCyc Pathways
Link: http://humancyc.org/HUMAN/NEW-IMAGE?type=PATHWAY&object=PWY66-391
Set type: pathway
Association: protein-pathway associations from curated pathways
Measurement: association by literature curation

Genes (15):
- ACAA1 (acetyl-CoA acyltransferase 1)
- ACOX1 (acyl-CoA oxidase 1)
- ACOX2 (acyl-CoA oxidase 2)
- ACSBG1 (acyl-CoA synthetase bubblegum family member 1)
- ACSBG2 (acyl-CoA synthetase bubblegum family member 2)
- ACSL1 (acyl-CoA synthetase long chain family member 1)
- ACSL3 (acyl-CoA synthetase long chain family member 3)
- ACSL4 (acyl-CoA synthetase long chain family member 4)
- ACSL5 (acyl-CoA synthetase long chain family member 5)
- ACSL6 (acyl-CoA synthetase long chain family member 6)
- EHHADH (enoyl-CoA hydratase and 3-hydroxyacyl CoA dehydrogenase)
- HADH (hydroxyacyl-CoA dehydrogenase)
- HSD17B4 (hydroxysteroid 17-beta dehydrogenase 4)
- SCP2 (sterol carrier protein 2)
- SLC27A2 (solute carrier family 27 member 2)
